# restrictive dermopathy

Organism: Mus musculus
Source: Alliance of Genome Resources disease annotations
Evidence codes: IEA electronic annotation; TAS traceable author statement

A skin disease characterized by thin, tightly adherent translucent skin with erosions at flexure sites, superficial vessels, typical facial dysmorphism, and generalized joint ankylosis. Prenatal signs may include intrauterine growth retardation, reduced fetal movements, polyhydramnios, and premature rupture of the membranes. Most infants die within the first week of life.

Associated genes (3):
- Slc27a4 (solute carrier family 27 (fatty acid transporter), member 4): implicated, TAS (Slc27a4<tm1Wsr>) PMID:12821645; TAS (Slc27a4<wrfr>) PMID:12697906
- Zmpste24 (zinc metallopeptidase, STE24): implicated via orthology, IEA based on STE24 (Sce), ZMPSTE24 (Hsa)
- Fst (follistatin): implicated, TAS (Fst<tm1Zuk>) PMID:7885475

Further genes annotated to more specific terms (1):
Lmna

Identifier: DOID:0060762
Synonyms: fetal hypokinesia sequence due to restrictive dermopathy; hyperkeratosis-contracture syndrome; infantile restrictive dermopathy; lethal restrictive dermopathy; lethal tight skin contracture syndrome; tight skin contracture syndrome
Parent terms: is a Skin Abnormalities; is a Laminopathies; is a Contracture
Child terms with annotated genes: restrictive dermopathy 1 (1); restrictive dermopathy 2 (1)
